# centrosome (GO:0005813)

Organism: Caenorhabditis elegans
Source: WormEnrichr library GO Cellular Component AutoRIF Predicted zscore
Set type: genes predicted for the term from their co-expression with genes already linked to it

Genes (200):
act-2 ani-1 apx-1 ari-1.4 athp-1 brf-1 C08F8.3 C27C12.3 C27D9.1 C49F5.6 C50B6.3 C50E3.5 C50F2.2 cbd-1 cdc-25.1 cdt-2 ced-2 ced-3 ced-9 cgh-1 chin-1 cpb-3 cpg-1 crml-1 cyb-2.2
cye-1 cyk-4 D1044.6 daf-18 deps-1 dgtr-1 dna-2 dnj-5 dnsn-1 drsh-1 dscc-1 dut-1 efl-1 egg-3 egg-6 ent-5 era-1 ergo-1 F14D7.2 F14H3.5 F19B10.5 F23D12.2 F26G1.1 F31F6.1 F31F6.2
F31F6.3 F33E11.3 F40F8.11 F41G3.6 F46B6.5 F48A11.4 F52B5.2 F56C9.6 fsn-1 gla-3 gld-3 glp-1 gon-14 gon-4 gpd-1 gsox-1 gyg-2 H04D03.2 hat-1 hcp-1 hop-1 hpo-40 hrde-1 hsr-9 icp-1
ifet-1 ima-1 ima-2 imb-2 inx-22 isw-1 K09E3.7 K12D12.5 kin-4 lag-1 let-99 lex-1 lin-54 lotr-1 marc-3 mbtr-1 mcm-10 mcm-2 mcm-3 mcm-4 mcm-7 meg-1 meg-2 meg-3 meg-4
mei-1 memi-1 memi-2 memi-3 mes-1 mes-4 mex-1 mex-5 mex-6 mig-5 mip-1 mip-2 mre-11 mrp-4 nasp-2 nefr-1 nemp-1 nos-1 npp-10 npp-14 npp-7 npp-8 npp-9 ntl-2.2 oma-2
oops-1 orc-1 orc-4 par-3 pgap-1 picc-1 pig-1 plk-1 pold-1 pole-1 pos-1 pqn-59 puf-11 puf-3 puf-5 puf-6 puf-7 pup-2 R04D3.3 R05H10.3 rad-51 rcor-1 rga-3 rif-1.1 rme-2
rnp-8 rnr-1 samp-1 scc-1 sep-1 sgo-1 snpc-1.2 spn-4 sqv-5 srgp-1 sumv-1 sun-1 sup-17 sur-2 T05F1.2 T07C4.3 T19H12.2 T22D1.5 T24D1.2 T24D1.3 tag-266 tbc-2 tbp-1 tcab-1 tdpt-1
tim-1 tlk-1 top-2 trcs-2 ulp-2 unc-59 unc-71 usip-1 W03C9.2 W04A8.6 W06B4.1 wago-1 wdr-5.3 wee-1.3 xnd-1 Y24F12A.1 Y43E12A.3 Y48G1C.8 Y77E11A.7 zen-4 zif-1 ztf-20 zwl-1 zyg-11 zyg-12
